Organism: Homo sapiens
Source: CellMarker 2.0
Tissue: Muscle
Condition: Breast Cancer

Marker genes (4):
- ACTA2 (actin alpha 2, smooth muscle): review (PMID 34965952)
- MCAM (melanoma cell adhesion molecule): review (PMID 34965952)
- MYH11 (myosin heavy chain 11): review (PMID 34965952)
- MYL9 (myosin light chain 9): review (PMID 34965952)

Cell type: Muscle cell, Muscle, Breast Cancer
Cell Ontology: CL:0000187
Papers: Differential Survival and Therapy Benefit of Patients with Breast Cancer Are Characterized by Distinct Epithelial and Immune Cell Microenvironments. Clinical cancer research : an official journal of the American Association for 2021 (PMID 34965952)
